SIN3A (SIN3 transcription regulator family member A) (part 6 of 8)
Homo sapiens, GTRD 20.06

Method: at least one ChIP-seq meta-cluster of the factor in the promoter, -1000 to +100 bp from the transcription start site

Bound genes, continued:
ENSG00000258793, DYNLL1, MED1, LRRC56, AL138831.1, AURKAIP1, NFIA, POLR1B, MED24, SVOP, THG1L, TFAP2A, RAP1GAP, SLC25A30, COLGALT1, HM13, C10orf88B, FIRRE, RNU6-341P, AC007100.1, GAPLINC, DARS2, ZSWIM4, EMP2, PTPN4,
ENSG00000214003, GDAP1L1, SPRING1, NOL10, IER5, PRAME-AS, EID1, CRIP1, EXOC8, TNNT1, MIR3936HG, LCA5L, SNRNP40, AARS1, ERCC6L2, LINC00216, RPPH1, AC027575.2, ENSG00000272967, ENSG00000270761, RTBDN, IER3IP1, LINC01082, AC007375.3, KCNJ2-AS1,
ENSG00000250756, CD79B, VAC14, PDSS1, DNAH1, INTS1, MRPL18, RNA5SP433, MIR6868, ATP6V1E2, CYP27C1, SLC6A12, PIP4K2C, NLGN1, LOC105372524, OSBPL11, TP53I13, LINC02303, ENSG00000255339, AC135050.4, ASGR1, SLC38A1, ADCY3, FBXO27, MAN2A2,
EPM2A, PPARA, TOGARAM1, ENSG00000259088, STAG3L1, AC079174.1, ANKRD45, PRRT3-AS1, ZNF653, CCDC9B, HROB, THSD7B, ADAMTS1, NOP56, EPB41L4A-DT, ELAVL4, ENSG00000267530, TMC6, MCM8-AS1, BACE1, RTL9, CAPN10-DT, PLIN5, TMEM39A, ENSG00000283256,
MKS1, MRPL52, ATG4C, ZNF692, LAMB1, CTNNB1, EDDM13, NAA25, NUDCD1, AL357033.3, TMEM63B, FANCI, HIRIP3, AL627171.1, PHF20, RN7SL20P, S100A6, PRDM11, SNORA80C, WHR1, GALNT18, ENSG00000249189, MALL, FGF5, AL159169.2,
HYPK, EPB41L4A, OOEP, HP1BP3, KLF1, KRT18, ENSG00000254953, PPP1R3E, ASIC2, MIR548AL, AP003119.3, ABCD2, ENSG00000218586, WTAP, STOML2, ATG16L2, HNRNPA2B1, TAF5, LOC389602, TSR2, MIR31HG, TSPYL4, RHBDD3, CLPS, DGCR2,
C6orf136, FBXO10, MYCBP, MCM5, ZNF710, IGLV7-46, UBXN4, GRIFIN, ENSG00000182621, FRG1FP, ARHGEF11, ENSG00000231856, ENSG00000206702, L3MBTL3, APOLD1, DENR, MBD3, SPA17, AC020703.1, MAU2, MIR1282, PLXNA4, NTAN1, WNT10A, ITM2C,
UBE2B, ARMCX5, CDC14A, PCSK9, NDRG3, MAP1LC3A, EIF2AK4, ENSG00000228481, AL139099.4, ANXA7, SARAF, ENSG00000234784, RNA5SP70, DDX11-AS1, VCF1, HCG18, TRIAP1, LOC124903667, LOC105379109, AC051649.1, SMOC1, MIR4710, UBE2M, ENSG00000259474, AMN1-AS1,
ENSG00000254552, FAU, MAGEB18, ENSG00000278013, FAM107B, TMEM234, SMAD3-AS1, ZNF295-AS1, DUSP12, TIRAP, MINDY2-DT, MGA, AL031118.1, NCR3LG1, TENT5C, RPL26P2, SCNN1B, AL136115.1, HSD11B1L, ADARB1, ENSG00000239706, TOMM70, ZNF823, SLC9A7, RNU6-1214P,
PINX1, ADRA1D, PRPF40B, AL138767.1, AC010976.1, TADA3, TCF4, RN7SL510P, KLHDC4, ASH1L-AS1, RIPK4, ZNF252P, WASHC2C, PRKCA, RNU6-926P, LRRC17, COA3, RPL32P37, AC090912.1, KRTAP9-2, LIPT2-AS1, UBXN11, RPL35, DOCK9, PDZD11,
ETS1, HOXA11-AS, AC100778.2, SLC36A4, EFCAB12, H2AC17, ENSG00000280161, MAP4, SPCS3-AS1, CSF3, NABP1, MIR6790, CYB561A3, ENSG00000242073, NSG1, EIF3G, RIMOC1, PSMB3, ADAM10, ZNF175, RNU6-433P, AC093620.1, HCFC2, FAM187B, ZNF484,
FOXF2, ABCC12, ENSG00000282870, ENSG00000233098, TUBA1A, FGFR1, ZNF232, SNORA73A, C12orf71, METAP1, ENSG00000258829, RBP1, AC015712.7, CATSPER2, DIXDC1, PLEKHG3, SUMO3, PNN, AC004817.3, ENSG00000219986, SMCO4, POLR2M, ENSG00000269549, SDHAP1, ZNF876P,
C4BPB, ATP1B3, NXF3, RGS9, CLIP1, LMNTD2, MYL4, ENSG00000205596, ENSG00000256083, NAA60, RPL36A, MCTS1, IMPACT, RETREG2, ENSG00000255666, AL162311.3, NETO2, BTBD3, MIR3153, SDHA, PHYHIP, AGRP, DCHS2, KLB, GRINA,
ZBTB4, ENSG00000228807, DHDDS, AP002336.1, DSEL-AS1, ENSG00000268744, PITPNA-AS1, LOC102724624, ABR, CTSA, CPA4, ENSG00000277602, IQCE, NIPAL4, CCNE1, INTS2, ASB16-AS1, TMEM252-DT, IQCH-AS1, CYB561D2, LINC01121, LOC124902826, CPEB1-AS1, CWC27, AL157373.2,
RNU1-6P, SERPINB13, ENSG00000262962, ZNF778-DT, ENSG00000240790, CISD3, ENTPD5, SLC25A17, ERCC1, MAEA, PWP1, C11orf97, CAPN1-AS1, AC006547.2, HOXB5, CLTCL1, TMEM161B-DT, ENSG00000224256, TOR1AIP1, TAMALIN, AL772155.1, ENSG00000231060, POLG-DT, MRPS9, CCDC134,
MIR3936, HIF1AN, CD63-AS1, AC011466.1, FCSK, ENSG00000236681, ENSG00000120341, SUDS3, MAFA, SSBP2, ENSG00000259441, ARL8A, CREB5, RELA, TNRC6A, GPRASP2, TMX2, ENSG00000279415, BIN1, NEK4, C6orf118, TSC22D1-AS1, SNORD114-1, TMEM184C, CFAP95,
ZKSCAN8, AP005264.1, NCK2, AL596247.1, ENSG00000265690, MIF4GD, MXD4, CHRNE, AC034102.6, SEC16A, RNF217-AS1, LINC00707, ZNF691-DT, HAPLN2, RPSAP36, CUL4B, SSU72-AS1, H2BC8, DRC7, C6orf62, ENSG00000223565, IFITM3, GOLGA5, ENSG00000235957, RAB5A,
AC092675.1, JAKMIP1-DT, ENSG00000230832, AKR1C3, PDPR2P, SLC25A33, KLHL29, RLIG1, TMEM204, GCNT7, LOC100506937, MIR6728, MPC1, NUP205, PGAM5, PHYKPL, AC009269.5, SNORD59A, PEX3, MIR5696, ENOX2, VMAC, ADIRF, ZNF678, FRZB,
NOVA2, C9orf163, TTLL3, PLD2, ALDH1L1-AS2, LOC107986951, SCOC, MAP3K3, RBM8A, PGS1, RPL29P34, BCL2L12, ZEB2-AS1, CGRRF1, AC026353.1, BBS4, ELOVL7, PPP2R2B-IT1, QPCTL, XBP1, RAB20, SLC26A4, EPM2AIP1, CCDC117, OR13E1P,
LINC00924, MIR425, ANK1, DDX39B, UBFD1, RPL13AP26, NDUFAF7, SETD6, SNORD84, AC011333.1, AC103740.2, AC119427.1, ZNF317P1, PMM1, ACHE, AL512380.2, ACY1, TMEM170B, ENSG00000227766, BMP2, NOL7, TTC41P, URM1, LINC02408, MARCHF10,
SCRN1, LINC00881, USP14, MIR5588, NAA80, SNORD37, SERINC4, ZNF704, PIP4P2, LIG1, CRYZ, GNAL, EVA1A, Z95114.4, PRADC1, PDCD2, FAM86FP, ZNF652, STRN4, ARHGEF12, RPS2P46, FOSL1, CRELD1, AC002401.4, ITGA7,
GTF2IP1, ZNF667, NDUFA6-DT, LZTR1, NAGK, SYF2, PEMT, EPG5, ZBTB40, MIR7974, TSIX, SLC16A13, CCDC86, ATP2C1, ZNF773, TPM3, SH3GLB2, LINC01492, POLR1HASP, C14orf39, AC080013.5, GOLM2, MOK, ENSG00000238223, ENSG00000279739,
AL031710.2, EBAG9, TIPE1, TEX26, FLCN, BUB1B, SPINK7, UBE2H, OR7E91P, CARF, MRS2, CD63, TMEM38B, TPD52L2, ENSG00000279901, LSM7, COPS4, COA4, IFT38, U2SURP-AS1, PGBD2, OPA1, DIPK2A, THRB, ENSG00000219453,
AP000894.4, ENSG00000263307, ENSG00000257355, MKRN3, AP000911.1, SLC35A5, ENSG00000240524, RIN3, YPEL2, RNU6-351P, CABCOCO1, TMEM101, MIR4472-2, R3HDM1, MED25, XRCC5, ZNF311, NEIL1, MIR4795, ZNF277, KPNA2, SAMD13, IZUMO1, LOC100420066, ENSG00000250940,
ZNF296, NUTF2P6, MIR302D, ENSG00000167807, AC144836.1, CNTN1, DKK1, CFAP58, UXT-AS1, PCNP, PTHLH, PSTPIP2, DNAJA4-DT, TPX2, KASH5, USP9X, TMEM191C, EAF1, PYM1, PITX1-AS1, ANKRD11-AS2, TBC1D5, ENSG00000221990, SNORA24, ALG10B,
SAYSD1, ANXA5, HTR7P1, PPIAP57, KDM1A, ZNF234, CLK2, ENSG00000260944, ACVR1B, EME2, INTS15, ZNF160, DAZAP2, RNF144B, GCNT3, SHTN1, MCIDAS, VPS39, MIR924HG, CNTROB, SPDYA, PADI1, DERL2, CPEB4, PAK1IP1,
RAB11FIP5, MMS22L, BLTP3A, AC107958.3, GREB1L, HOXC5, CD101-AS1, PNMA2, ENSG00000229666, AP003100.1, GPT2, TTC19, AC079447.1, RBPMS, UHRF2, TENT4B, PNCK, TIFA, ZNF317, PARP8, TDRD6, SLC10A5, RBMX2, URI1, SNRPB2,
OXCT1, RPS15AP35, NGFR, SNORD104, AP006621.1, GFUS, ENSG00000267786, MATCAP1, RNU2-17P, GPD2, EPS15, EPN1, HLA-Z, DNAJA2-DT, ENSG00000232699, ESRRB, SMG1P5, PSMD4, ENSG00000260101, AC002470.1, ENSG00000233737, ZSWIM3, ZNF610, TGFA, RNF166,
OGT, ENSG00000259702, ENSG00000274864, MIR3188, MBOAT1, IGHVIII-38-1, PCBP3, TEX41, GDPD5, ANKRD35, LOC105372430, CFAP299, NR1D1, ENSG00000176812, TRMU, SCGB1D2, RNU6-1187P, PPP1R37, EVI5, CGAS, LHCGR, POLR2F, CLXN, BNIP1, CFAP184,
GRB10, CTDSP1, SREBF2, ENSG00000283249, H2AZ1, MIR6864, AL139035.1, SORBS1, RPS18P5, GOLGA7B-DT, PAM16, INTS13, CHD9NB, ENSG00000229539, ENSG00000273331, BOP1, IVNS1ABP, PRSS27, ENSG00000236375, DIS3L, ENSG00000172014, LMNA, ARHGEF6, SEMA6A, PTGES3P4,
ENDOV, RPSAP54, INMT-MINDY4, PNPT1, AC104623.1, BICRA-AS2, ENSG00000255254, TRIM2, VPS37D, ZNF107, POLB, CNOT4, ENSG00000279650, ENSG00000259054, H2BC5, FAF1, ENSG00000280388, NRL, LINC00917, YRDC, ANKAR, LINC01970, ARRDC3-AS1, RPL3P1, PEBP4,
NT5DC2, CLU, PSMD11, NSUN3, DSN1, PLCXD1, PDE4C, FCRLB, BAZ1A-AS1, AC022182.1, CSMD3, RALB, AC008750.4, IGF2BP1, RPS10P13, PHTF1, C2CD5, RGS5, CPB2-AS1, BRPF1, WEE2-AS1, GMIP, OPA3, LINC02851, AUTS2,
SREK1, MON1A, FKBPL, AL020997.2, H2AZ2-DT, MON1B, SUPT6H, EIF5B, AC020719.1, TGILR, SCIRT, PRDM6-AS1, PPM1D, LRRD1, HYAL2, EIF2AK2, EIF2AK1, HECTD1, CRADD, DNAJC12, TOMM20L, ENSG00000229291, FGF12-AS2, RANBP10, COX7A2,
RNA5SP486, ENSG00000214077, NCKAP1, ENSG00000227959, RGS20, MIR6735, AP002433.1, AC012442.2, SNX30, ARID2, CRNKL1, MIR320A, SLC46A3, FXYD6, RPS16, PLSCR3, MIR124-2HG, LRWD1, P2RX5-TAX1BP3, RINT1, MIR4470, SLC39A4, DMRT2, TRMT10A, ERFE,
MICAL1, ENSG00000279152, AJ009632.2, DLG1, MCEE, TPD52L1, CARD8, MCM7, TTC5, UBE2V2, RNA5SP155, PTGR3, ENSG00000267383, ANKRD17-DT, DDX1, SLC37A2, SLC2A2, ACTR3B, AL359182.1, FAM110B, SLC7A5, PTPRE, SERPINH1, PRDM5, TRAF7,
UBE2E2-DT, AC104135.1, RNA5SP18, NLGN2, ENSG00000259943, CLPTM1L, CEBPA-DT, COP1, ENSG00000234419, TMEM185B, MAPK9, LOC124900558, SORD, AC078850.2, HIC1, ENSG00000264772, ENSG00000271380, TASP1, LOC124904114, DENND2A, MMP19, MIR124-1HG, TSPAN5, LRRC46, REPIN1,
ENSG00000227177, XKR7, AL353803.4, CTTN, ZNF517, PIAS4, SCAMP1-AS1, AL513523.3, ANGEL1, ENSG00000273433, SERPINF1, IL21R, HPCA, ZC3H8, THAP8, DSCR4, ENSG00000250080, C1orf74, ENSG00000278977, HECTD4, SRP72, HOXA3, TCEAL4, DAPK3, WDR11,
EEF1B2, PIGZ, SPDYC, ENSG00000229122, PSG2, TCEAL7, MAP7D2, CHST11, WDR25, SMC6, RORC, PAQR9-AS1, MDM4, NUP210, TCHP, MST1, SHARPIN, TAF4, VKORC1, PGAM1, CRISPLD2, ENSG00000229276, PRRG2, RASSF1, FAAP24,
USE1, ZSCAN29, VKORC1L1, CFAP95-DT, DNAH9, HBP1, SPEN, NPM2, ENSG00000283208, DDX55, NDUFA1, ENSG00000230570, TMEM141, KRT8P7, ENSG00000251604, ZMAT1, RPSAP64, NAAA, ADRA1B, CATIP, AC009720.1, C17orf113, PEX12, HMGN1, MSANTD2,
SOX18, TNFRSF1A, ENSG00000262294, PCGF3, ENSG00000243423, TPR, ETHE1, LTB4R, BCAR3, PRR29-AS1, MIR6853, MIR3142HG, AMN, TM9SF3, AL355816.2, ZDHHC22, LRP2BP, MIR132, TCERG1, ENSG00000250508, ANKRD6, RBM27, CD300LG, PTPN21, ZNRD2,
MTMR8, ENSG00000240471, COL4A6, DCXR-DT, SEZ6L2, CD72, YJU2, ZBTB37, AP000547.3, SENP3, ZNF248, AC111149.2, LRRC4C, SEC31B, NBDY, KIAA2013, EMC1-AS1, HECA, RN7SL519P, EIF2AK3, BEX4, ARL8B, NVL, AC100791.1, AC104984.1,
PAX8, CFAP45, ZNF629, TPP1, TBL3, IL34, SH3RF1, KANSL1, LAMTOR2, HIPK1-AS1, ALPK1, ZNF202, RNU6-678P, PANK2, FAM120A, AC078802.1, LOC124904613, FAT4, RASA4, DDIAS, ARHGEF17, GPR160, AL117335.1, TMEM147, ENSG00000279877,
ENSG00000215811, ZNF433-AS1, KHSRP, LRFN5, CHMP1A, DNAH6, NCAPG2, AL356017.1, ZBTB1, FBXO42, UBL7-DT, TMEM187, CHD6, CORO2A, LINC01278, DNMT3B, ZNF268, ST8SIA2, TRIP4, RPLP0P3, CTNNA1, ADAMTS6, MIR6089, ZNF439, SLC25A24,
AATBC, CCDC83, CCNE2, MIR421, MECP2, HSD17B8, MSX2, NUBPL, C1GALT1C1, C9orf43, RN7SL820P, TSPAN32, BBIP1, TTC23L-AS1, HS1BP3-IT1, SBF2, ENSG00000242136, NHSL1, PPP1R13L, ENSG00000224614, ENSG00000278864, AC073896.4, RPL18A, PES1, ENSG00000251461,
GPX8, CRTC1, RRP36, ZNF329, RPL41, AC239799.1, IFI6, DVL1, ENSG00000258754, AC084018.2, ORAI3, ZNF382, AKAP6, ENO2, ILF3-DT, FRMPD3, SDCBP, RNU6-348P, GMEB1, AC011455.1, GLUL, LOC100996660, UPK1B, AL138963.4, EPHX3,
EP300-AS1, UBE2J2, PROX1-AS1, RAVER2, ENSG00000228460, ERLN, GNG2, MIR345, RAD21, NOTCH2, ENSG00000197815, NFX1, TSHZ1, RPP40, ENSG00000275121, MTATP6P23, TALDO1, LINC02293, U2AF2, FAM229A, ST3GAL5, OSBPL6, AL357127.1, SPNS2, RNU6-323P,
PRDX4, ENSG00000232202, METTL22, ZNF772, GABRB1, SLC22A5, C10orf143, ENSG00000230202, ATF2, GCKR, MIR5685, PRAG1, ENSG00000230992, ATP5MF, SRPX, MIR9-1, CAP2P1, PCOLCE2, AAK1, IL1RAP, AC007780.1, AC011450.1, PFN4, RN7SL87P, MED27,
LINC00540, ENSG00000224415, MOGAT3, ZMAT3, CASC23, RNU6-9, FAM53A, ZBTB47, ORAI1, HEBP2, AC104187.1, ELF3, PAQR5-DT, ENSG00000272523, DDX3P2, SH3BP5, ENSG00000241788, SSBL6P, CA12, HHEX, ENSG00000213297, TRGJP, GABARAPL3, ANKRD17, FUBP1,
DHCR7-DT, TDRD1, COQ7, RNF6, AL109945.1, TAOK1, SF3B6, KIF5B, COG4, PLXNB2, RBM45, IAH1, RIPOR3, FYRD1, SNORD61, ENSG00000271278, FAM181A-AS1, ABCB10, NTNG2, LRP3, DIS3L2, SLC6A15, PSMA4, REEP2, BCORL1,
KLC4, AC008268.1, LINC02609, NOL11, ENSG00000246889, MIR1207, ZNF300, MIR3190, PRDM16, ZKSCAN5, SNRPC, LOC124900239, TRAPPC12, C20orf203, NAXD, AC018926.1, NFATC1, PSTK, WDR62, LOC124906002, ENSG00000253428, ENSG00000259863, ENO1, AC009487.3, RMC1,
BRINP2, ATR, WDFY3-AS2, ENSG00000255552, SRRM3, ENSG00000234233, ENSG00000251838, LUC7L2, B3GALNT1, NDUFA6, ENSG00000270788, PLCB3, RN7SKP38, AC068389.2, AC006026.3, NDUFAF8, TBC1D30, ENSG00000256950, HNF4A, ENSG00000283251, EYA3, ENSG00000278404, LINC02219, HSCB, ELOVL3,
USP16, LOXL1, TOR1B, DCXR, ZNF746, SATB1, RPL13AP22, IRF2BPL, NPEPPSP1, HSD11B2, ENSG00000223910, RPS27A, OTUD5, USP19, CCDC88A, RN7SL555P, SYCP2, RN7SL44P, FAM110A, ENSG00000229862, GNPDA1, GTF3C5, CHPF2, AC009570.1, ENSG00000225675,
CNBD2, ENSG00000248092, PLEKHA8, NTRAS, DPPA4, CLTB, PRKRIP1, FAM161A, RN7SL239P, SMAD3, HCFC1R1, PPM1L, GPAM, SLIRP-OT1, RXYLT1, SMU1, SYDE2, CCNA1, FZD3, MTX3, MOB1A, TENM4, XPC, AC090970.2, C3orf80,
KRT7, SRSF8, HOXB8, AC104564.5, HELZ2, LMTK2, AC053503.5, E2F5, LINC01664, SPTSSA, BFSP2, ENSG00000224167, MYO10, EPCIP-AS1, ENSG00000228265, PTK6, MT1M, BNIP3L, ENSG00000261202, ENSG00000140650, ITPR2, SLC35D2, MYMX, KRABD5, CYP26A1,
WDFY3, TAOK3, SLC35E1, MGAT4C, LINC00645, STC1, SLC35B3, LNCTAM34A, SPRED2, ENSG00000269476, TTC36-AS1, THAP9-AS1, ENSG00000237154, FOXRED2, ENSG00000234690, AC008764.5, CDYL, RPSAP46, SMIM15, HPS1, TPD52, AC135178.4, ZCRB1, FABP5, PCGF1,
SNX15, ENSG00000184012, BICRA, ENSG00000253172, ENSG00000196951, MIR5093, VWC2L, CASZ1, TBX10, AP005329.3, POLK, ATP13A1, ACP7, SIRPA, ENSG00000228007, ENSG00000225165, ST3GAL4, RUNDC3B, TFG, ENSG00000230718, MTFP1, ENPP1, EIF4A1, RPS19BP1, SUGT1,
ACY3, ENSG00000280193, SV2A, NIFK-AS1, FAR2-AS1, MCF2L, AL357500.1, ENSG00000234283, ANKRD29, GDI2, C9orf40, SNX9, PPFIA3, ENSG00000232698, WFDC13, DYNLL2, CC2D2A, BBS10, RNF43, DHRS3, LYPLA1, RUSC1, NEDD4L, ENSG00000254427, ZBED5,
AL583839.1, ZNF780B, LY75, LOC105369167, ERGIC3, DHRS4L2, MANCR, PCNX1, OAF, MTCH2, KRIT1, DNTT, PTMA, SRP9, BRI3BP, AF111169.2, LOC124902439, MRPS5, CDNF, MST1L, CSGALNACT1, ARPIN-AP3S2, PLCL2, ENSG00000262660, ENSG00000272524,
TMEM175, RPS20P28, MEG3, CENPN, ATP11A, EEF1A1P42, C6orf132, SNX14, ENSG00000218198, SDCBP2, DEF8, SWT1, ENSG00000243501, CCDC121, LARGE1, SELENOT, ODF2L, RNY4P10, PEG3, ZNF562, ACBD5, TTC7B-AS1, NDUFB2-AS1, GYS1, ENSG00000230328,
GAL3ST1, RHOC, ENSG00000245322, FANCD2OS, VLDLR, AL513320.1, SCARB1, WDR82, LINC01682, TSPAN7, ZNF146, NSRP1, ENPP3, ACAT2, EFNB1, ENSG00000255517, ERCC5, CBFB, AC245041.2, TBX1, ZDHHC5, TM4SF1, DEPTOR, AC005618.1, ENSG00000266050,
RPL12, TBC1D24, ENSG00000266955, DNAAF8, ENSG00000283189, TCEAL3, RBM11, DUSP4, VWA7, MIR191, LINC01451, RPS13P2, RBM19, SLC13A3, SNORD48, FAM237A, ENSG00000253535, RUMY4, C1GALT1C1L, DNAJC10, ENSG00000279711, PAFAH1B3, CD2BP2, CEP95, CLIP2,
AP000892.1, PTPRJ, ENSG00000224666, ENSG00000251015, MCRS1, PHETA1, OXLD1, RND3, UBA52, ENSG00000115239, LINC00254, ENSG00000250115, FRAS1, PM20D2, VAMP3, ENSG00000226048, GPRIN3, MLX, ENSG00000280154, GRB2, TSEN2, ZNF837, F8, GNLY, TMEM232,
PNMA8B, PRR11, NPPB, COMTD1, ARHGEF7, CROCCP2, TMCO1, AC090607.5, TAL2, ENSG00000283108, HMSD, MIR4276, BAD, H2BC4, PLXDC1, ENSG00000279174, SAP30, C1orf94, DALRD3, WDR7, MYO15A, DPYSL2, AC104472.1, TPM4, SLC35B4,
SCYL1, FBXO31, ENSG00000254635, ENSG00000272068, ATXN3, SLC11A2, AL357514.1, ENSG00000239969, CCT6A, MIS18A, AAMP, BPIFB2, C14orf132, AC009951.5, ENSG00000238058, USP49, UBE2E2, AC079305.3, PPP1R16A, ENSG00000265833, ENSG00000272205, ADAM15, GTF2I, DNAAF11, MNAT1,
MTFR1, TEX15, FPGT-TNNI3K, ENSG00000149557, ATP5PF, TBC1D22A, SPMIP4, GOLGA4, RPS15A, DGLUCY, THTPA, NDUFB2, PDP2, ENSG00000274396, ZNF516-DT, TMEM120A, DNASE1, TMEM219, SLC7A14, ENSG00000273217, C1orf50, ZFP69, SPINT1, MIR4487, P2RY6,
INO80, GATA4, RING1, RAB30-DT, ENSG00000255169, RUSF1, SNORA73B, ZNF782, AL139288.1, SOCS7, MIR151B, RAD51C, HOTAIRM1, EIF5A, SEPHS1, LRRC51, SMIM5, RPL32P6, ZSCAN30, PPP2R1A, AL357552.2, PISD, EDNRB, SLC12A5, PALM2AKAP2,
ZSWIM5, MRPL22, FRY, ZC3H4, TUBA1C, ZRANB2-DT, ENSG00000273155, CALB1, ENSG00000236352, NEB, THBD, Z73495.1, ENSG00000243307, CLDN3, PPP3R1, KIF20B, WDR46, ENSG00000258285, MDP1, SGSH, ARHGAP35, DSCAML1, CDK2, LINC02983, MTA3,
ENSG00000236519, AP2A2, LOC105375826, TRBV20-1, PALB2, PECR, ERCC6L2-AS1, AC080129.1, TLE6, KBTBD7, TMEM209, STON1, TMEM52, INIP, CATSPERE, SYNM, CDCA2, ZC3H13, LOXL3, CDKN2A, TRABD2B, ENSG00000258982, BNIP2, CNP, SSPN-AS1,
HMGN3-AS1, H2AC10P, KLF3, IREB2, CLSTN1, PUS7L, ELOB, MRPS30, TLN1, AC127024.2, ARHGEF5, AP005432.2, UBQLN1, KCTD18, MIR3934, SHQ1, TRIM62, LEFTY1, NUTM2B-AS1, MAPT, OR6P1, EHBP1, LAMA5, PROSER1, AGA,
CYGB, SNORD45B, IGFL4, HSPB6, EXOC3L2, CCT6P3, C6orf120, TMEM80, COL4A5, MOB4, ENSG00000277967, SUSD6, PSMC6, MTHFD1L, ENSG00000259784, TMEM53, MPP2, TIRAP-AS1, TTLL11-IT1, ZNF850, AP1G1, RIBC2, SOX9, TSSK6, SUGT1P3,
PARAIL, CCN3, PLA2G4C-AS1, FGF14, ZFP62, ANAPC16, N4BP3, LINC01775, ENSG00000279354, H2BC16P, CCNI, ZNF804A, AC012313.9, ZFAND3-DT, TMEFF1, FANCM, RNU6-1158P, ENSG00000233733, KIF17, GLMN, LIAT1, SENP8, ENSG00000228327, FSTL4, PTPN13,
AC093512.1, CCNF, MIR3621, ARFGEF1, LOC124900219, SPG21, TRADD, CORO1A, ENSG00000237844, EGF, SUMO2, USH1G, EIF1AY, ENSG00000279369, ANXA4, MSL1, PIK3CD-AS2, ABHD6, LOC124900275, ENSG00000225216, FLNC, AC084125.1, NARF-AS2, CCDC40, SMARCA4,
OTUD1, PPA1, ZNF878, CDH3-AS1, AC069213.1, AC016876.3, STAM2, MARS2, ZNF816, CRPPA, FAM32A, ADAMTSL4, CWC15, COMMD3-BMI1, LINC00174, PXYLP1, LINC01013, ANKRD20A5P, ZNF195, AC027045.2, LOC101927495, EIF2B1, ENSG00000227625, ATP1A1, AL136141.1,
RPS6KA2-IT1, UBE2T, WIPI2, LINC02259, LINC01217, BEND7, CEMP1, LOC105370802, USP27X-DT, LVRN, DNAJC5B, TMEM39B, PGAP1, PIGL, ATP1A1-AS1, DDX19A-DT, MIR1289-1, ENOSF1, ZBTB44-DT, ENSG00000252762, EBLN3P, TRPC7, WSB1, MSL3P1, GPC2,
TMCO6, SNRPGP18, SYCP2L, RUBCN, RNU6ATAC22P, SENP7, LINC02659, LOC100128293, ACIN1, ZNF736, ENSG00000233918, CDC40, CRYBB2P1, ENSG00000222449, POLRMT, ENSG00000223725, ALG11, ENSG00000267268, ZNF74, AC093627.3, ATE1, AL590666.3, NRXN1-DT, ENSG00000249112, EXD3,
ZEB2, AC015912.3, ENSG00000248909, CCR10, AL391335.1, GPATCH11, R3HDM2-DT, EXOC3L1, RBFOX1, GAPDH, RAPGEF5, RFX7, VDAC3, ANXA13, PIGG, BOK, SLC36A1, IRGQ, ERGIC1, PCIF1, UBE2O, KIF13A, ZNF426-DT, MFAP4, ENSG00000257847,
ENSG00000279199, NIPSNAP2, DACH2, SNORD15A, EXOC6B, NR2C2, UVRAG, AL132671.1, PSME4, SLF2, LINC01465, AC073176.1, RNA5S17, ECT2, ENSG00000178636, AL591212.1, ZBTB33, SIX3-AS1, C11orf65, ENSG00000237643, COMMD6P1, SLC19A3, TMPRSS4, C8orf58, ZNF236-DT,
ENSG00000251569, DLC1, HNRNPLL, ENSG00000254065, FBXO36, MADD, PITHD1, CPLANE1, DLL4, SH3RF3, EML4, WASHC5, RPN2, AC005544.2, ALKBH3-AS1, DPYD-AS1, TMED5, DMXL1, E2F3-IT1, LRRC14, WDR31, AC079385.3, ENSG00000253669, ENSG00000226419, ANKRD36C,
ZCCHC17, ENSG00000234177, XXYLT1-AS1, RNF14, GDI1, RFC4, FHOD1, KCNJ5-AS1, MIR3943, PRDX5, AC135048.3, TNFRSF11A, ENSG00000271949, AC026458.2, AL022157.1, EFCAB7, UNKL, CSMD2, LENG1, MED14, DBF4, FBXL4, FOXL2NB, CCDC163, AHDC1,
KCND2, SLC6A4, ONECUT2, AC025576.2, SNCB, ENSG00000258179, AL139412.1, ITPRIP, PLP2, PTOV1-AS1, SLC39A13, KCTD14, ZSCAN1, GLB1L2, RBMS2, DENND5A, FBXO25, XXYLT1, GABARAP, YWHAB, ENSG00000275437, SPCS1, RPL27A, WIZ, CATSPERQ,
ZCCHC14, RNU6-33P, RPL21P48, EHMT2, PNMA8A, CENPBD1P, E2F1, CBX8, AEN, UQCC4, TTC29, ENSG00000227243, ENSG00000228056, TIMP1, SBF1, SEPTIN8, MEX3C, WDR44, SPATA12, GPR137, GREM1, IL20, LINC02965, MIR4435-1, ENSG00000266920,
COA6-AS1, PHAX, TIMM10, AL021391.1, STARD7, AC114271.1, AL353651.2, MAP4K5, ENSG00000235586, NYAP2, GLCCI1, RIC8A, AL441943.1, SCPEP1, DDX28, SS18, AC126175.2, SNPH, RTKN2, SEPTIN7P6, SLC12A2-DT, SYPL1, R3HCC1L, SCMH1, COL5A3,
RPUSD3, LNCMB1, RRBP1, NUTF2, HES6, ENSG00000253981, AC016831.1, SERTAD4, LINC02747, NECAP2, INPP5D, FAM111A-DT, DAAM1, ENSG00000230918, CDKL4, AEBP1, ENSG00000261423, ERP44, OPCML, SNORA51, AC110769.2, SPRED1, RASSF7, KMT2D, AC005480.1,
AC020978.4, ATP5F1C, EIF2S1, ENSG00000283354, C19orf48P, ICAM1, SLFN13, AC023389.1, TRPM1, ENSG00000282381, EXOC3L4, CASP7, CARMIL1, MCAT, PXK, TBX21, TSPEAR-AS1, CDC42EP2, ANXA1, TEKT2, ENSG00000205622, POLI, CA11, RNU6-1256P, FOXD1,
ENSG00000225742, OR2AM1P, GEMIN5, ENSG00000279629, ENSG00000270344, MCM4, FTLP9, UBE2D2, FAM171A2, RRP7BP, KLHL5, LOC105372705, ENSG00000267116, SUGT1P4-STRA6LP, MIR181D, ENSG00000238279, RPL34P24, CAT, LOC101927588, FTLP20, ZNF691, SYCP1, ENSG00000237301, PTPN23-DT, TCAF1,
ADGRA3, LOC105375358, CDC16, VTI1B, FLYWCH1, AL121906.1, KIAA0319L, AC135050.5, GRAMD4, MZT1, ITPKC, PRKCSH, ENSG00000280152, ENSG00000277922, SNHG21, ENSG00000227832, TRIM56, GABRA1, LOXL2-AS1, ENSG00000271938, AC073508.3, KDR, EIF2AP4, LINC01547, SF3B4,
DLL3, DNAJB9, MIR542, RYR2, AL133387.1, CPNE8, PHF21B, SLC20A1, CREM, SENP5, E2F7, CGREF1, COXFA4L3, AL158152.2, CLK4, IKZF2, ACVR2B, RNA5SP242, ELP1, H3P33, AP5B1, BAG6, KIAA2012, PDE4D, ZNF814,
RNU12, PACSIN2, PHAF1, AC073842.2, EFCAB6, RNASE12, HDAC6, AC007731.2, OR3D1P, FBXW2, AC112220.2, RALGAPA1, PGGHG, KLF13, IGSF9B, TMEFF2, ENSG00000172971, ZDHHC9, MAIP1, GPN1, ZNF28, FAM161B, CMTR1, AL022313.2, AC106712.1,
IGLV1-50, SLC25A28, CACTIN-AS1, ARL5A, TARDBP, METTL18, ENSG00000213172, ZNF76, TMEM121, ANKRD18B, ZNF888, SIN3B, HLA-F, AP001107.5, RIDA, ARSK, OOSP2, H2BC7, SLC41A3-AS1, GLI3, RAC2, KANK3, ZNF721, SLC26A2, HMGCL,
SLC7A11, TMEM154, ENSG00000271200, GLS2, SELENOI, PPP6R3, AC008780.1, DGKE, CC2D1B, POFUT4, AC004471.1, LOC102724877, ACADM, MIEF1, PCDHAC1, ENSG00000283485, IL10RB, ANTXR1, AL359711.2, COX6CP15, PIK3C3, PMVK, ANKRD2, RRP7A, CDK6,
ENSG00000220412, NRG2, PDLIM4, NDUFS7, PSD3, SAT2, SAMM50, RNU2-63P, ENSG00000225386, RAB35-AS1, AL359551.1, PRRC2B, AL449266.1, RPL31P6, DUS4L, AC005324.5, CELF5, DPH2, FAM53B, HSD17B11, ZEB1-AS1, MIR6090, AC016773.1, DEFB118, SNORD54,
PSMC4, AC068418.1, CREB3L2-AS1, ZNF236, ENSG00000227195, SAE1, CDKAL1, LSM14A, MGP, CCN2, AL163953.1, C19orf25, PTK7, ATG16L1, CHTF8, MIR3928, LINC02643, BCAS2, CDHR3, ENSG00000283151, MED6, TTC7A, CAPG, AC008742.1, SDC4,
ZBTB48, MBNL1-AS1, TMCC1-DT, INSIG2, MRPS18A, LINC01950, ATF3, BEND5, CGN, FOXN3-AS1, DMTN, RAP1B, IQCK-AS1, NOAZFP, SERPING1, KIFBP, PARP3, KHNYN, PTGER3, LRRC27, ENSG00000227262, CDC50B, RNF5, TPPP3, AC019131.1,
OSTM1, AF123462.1, LIFR-AS1, EARS2, LINC02043, MLLT10, LINC01589, ENSG00000231991, ZNF829, TBC1D9, SFTA2, AC018653.1, AC114730.1, MTMR7, GLTC1, AC100872.2, LOC101927344, MAFG, ENSG00000250315, TRPS1, CCDC42, RNU7-124P, ENSG00000229167, MANEA-DT, ACCS,
IMPA1, SLC2A1-DT, LOC101927377, LOC124902453, AC091133.1, DONSON, IL1R1, CRIPTO, ENSG00000270804, COMT, LOC101928093, AL353622.2, UNC5CL, RASSF3, CXCL8, TIMM23, PRELID3B, ENSG00000235010, SNAPC5, AC026471.3, KRABD3, ENSG00000280734, TENT5B, RPL7AP25, FAM174A,
ENSG00000231699, PIK3AP1, VIPR1, FBXO30, VN1R106P, NFIB, HINT2, ENSG00000266960, CUL3, ZDHHC21, TKT, MIR3613, SSRP1, FAM186B, PRR5-ARHGAP8, MYCBP2-AS1, PRKCZ, YPEL1, RHOBTB2, ZNF503-AS2, PRKY, RGMA, TBX2, ABCA10, UBE2Q2,
LMX1B-DT, CXCL16, ZNF350, LINC02683, NCK1-DT, LINC01409, ENSG00000224358, DAB2, PIP, ENSG00000234717, IWS1, SPOPL, ENSG00000261220, PRPF40A, MIR4690, ENSG00000262481, ENSG00000272269, RNASE9, PTN, LOC124900490, GLULP1, LOXL1-AS1, MAGEB3, PDCD6, LINC00051,
LRRC75A, AC008737.1, CIITA, SYBU, TRMT9B, XPO1, OBI1-AS1, ZNF687, ART1, LYRM7, PTPMT1, JAML, RHAG, CDC5L, RPSAP52, CXCR6, TAGAP-AS1, MED15P9, MX1, AC005072.1, CNN2, AC097468.3, PLK2, ZNF230, PSMG2,
MTHFD1, H2AC9P, NKAIN3, NDUFA9, BET1, METTL17, NEU3, ENSG00000217372, ACP6, ENSG00000260493, LOC124903398, MTF2, ENSG00000215049, LINC02981, ENSG00000271581, ZIC1, MIER3, GCA, KLHL35, GSTM2, DNAJC22, MAP3K11, MALT1-AS1, MIR210HG, CIDEB,
ENSG00000272617, GET3, RNU4-76P, TRIQK, ENSG00000252850, JMJD1C, NIN, PIWIL4, HOXC4, RDH10, DDX23, EIF3J-DT, TUSC2, RPS14, ZSCAN18, LRRC37A5P, ZNF219, ENSG00000267598, MVB12B, ZNF148, SLC16A9, SOX7-AS1, CCDC169, MIR1471, ARTN,
GPAT4, ENSG00000253798, SNORD13E, ENSG00000214264, STIM1, ENSG00000254843, SSTR5-AS1, RPL14P6, LMAN1, GIGYF2, TMEM268, SDCCAG8, LINC01293, PGM2, ENSG00000235371, HEATR5A-DT, ENSG00000228782, EFHD2, NBEAL2, PI4KB, WDR33, AAMDC, MKLN1-AS, MIR193A, CDR2L,
ENSG00000273623, NRXN1, JHY, ZDHHC8BP, FBN2, GBA1LP, CDC123, RGS12, STAT4-AS1, APOBEC3B, TCEA3, CREG2, ENSG00000244649, EID2, FAM91A1, LOC101926907, TSPAN31, UTP23, LINC00533, TMEM258, ENSG00000274322, SNRNP25, CCZ1B, FAM242A, AC023034.1,
TRGV1, MAP1A, ACTR2, LOC101929408, PPM1M, OGG1, WNT5B, PRKG1, IL17RC, GBP1, CDK5R2, TOMM20, LINC02205, LOC124903852, SLC30A3, DISP1, GADL1, ENSG00000256206, PXMP4, AC010487.3, PNMA1, RMP64, FAM220A, ENSG00000271335, ENSG00000263884,
REEP4, AC007834.1, ENSG00000231231, POLR1A, CMIP, PXDC1, LAPTM5, ZFP14, HDAC4, LINC01089, TMEM259, AL356859.1, LOC101927609, RFX3, MTA2, GFOD1, ITPRIPL2, VIPAS39, PSMD14-DT, ENSG00000237848, UBTD2, ACTL8, GHITM, CYTH1, PTGES3L,
DCANP1, ARHGEF2, ETNK1-DT, VEGFA, RNU6-415P, SCARF2, ENSG00000276690, TEDC2-AS1, MORN2, ZNF460-AS1, Z93930.2, TRIM55, CCDC57, ENSG00000279952, AC105935.1, TRIM50, CAMK1, ARIH2, DNHD1, ENO4, CNOT2, NSL1, SPPL2A, BLTP3B, CMTR2,
TMEM165, ENSG00000280904, LOC100420053, PIH1D2, ACE, AC026470.3, XKR8, CRIP3, FGFR3P4, ENSG00000251424, CERS6-AS1, MIR4727, SRSF1, SP5, LIAS, ENSG00000248161, BMP2K, HLA-DOA, MTA1, ZSCAN10, XNDC1N, HEXD, TEF, ENSG00000250376, NFE2L1,
STK16, SLC12A6, SNORA44, TERC, ICE1, NFATC4, UFM1, DDX39B-AS1, KRTCAP3, ANKRD28, IFT140, LINC02429, ENSG00000227438, MHENCR, MSH5-SAPCD1, MARCHF6-DT, ENSG00000263917, TRAK1, CCDC33, ACTB, ARID3B, LPIN2, BAZ2B, ZNF391, ENTPD3-AS1,
IGLV9-49, LOC101929657, JPX, ENSG00000267314, MIA3, VAMP4, RAB17-DT, CEP192, SLC9A2, GLUD1, AC092112.1, ARHGEF2-AS2, AC010336.3, LINC01635, AC246785.3, LRRC73, KRT86, TNFSF13, NDP-AS1, NOTUM, ENSG00000260641, AC027031.2, PDCD10, ENSG00000130703, PLEKHA6,
ZNF84-DT, IFI35, ENSG00000254562, KLHL18, CRIP1P3, BCAS1, CTSS, STK11, MRPS2, TUBA4A, ZNF140, LINC00323, ENSG00000228624, PTPRG, MIR15B, NF1, KPNA7, BCL11B, ANKRD52, ACTR5, OPALIN, EGFLAM-AS2, BCKDHA, PTER, ZNF136
